Organism: Saccharomyces cerevisiae
Source: YeastEnrichr library GO Biological Process 2018
Set type: genes annotated to a Gene Ontology biological process

Genes (11):
- ASK1 (Ask1p)
- CDC7 (serine/threonine protein kinase CDC7)
- DAD1 (Dad1p)
- DAD2 (Dad2p)
- DAD3 (Dad3p)
- DAD4 (Dad4p)
- DAM1 (Dam1p)
- DUO1 (Duo1p)
- HSK3 (Hsk3p)
- SPC19 (Spc19p)
- SPC34 (Spc34p)

Gene list: positive regulation of attachment of spindle microtubules to kinetochore (GO:0051987)
